# Kallmann Syndrome

Organism: Homo sapiens
Source: DisGeNET, curated associations
Class: Disease or Syndrome

Associated genes (26):
- WDR11 (WD repeat domain 11): score 0.74; GENOMICS_ENGLAND, ORPHANET; 2 papers
- ANOS1 (anosmin 1): score 0.70; CTD, GENOMICS_ENGLAND, ORPHANET; 2 papers
- PROKR2 (prokineticin receptor 2): score 0.70; CTD, GENOMICS_ENGLAND, ORPHANET; 3 papers
- FGFR1 (fibroblast growth factor receptor 1): score 0.60; CTD, ORPHANET; 2 papers
- CHD7 (chromodomain helicase DNA binding protein 7): score 0.60; CTD, ORPHANET; 1 papers
- PROK2 (prokineticin 2): score 0.60; CTD, ORPHANET; 1 papers
- FGF8 (fibroblast growth factor 8): score 0.56; CTD, ORPHANET; 2 papers
- SOX10 (SRY-box transcription factor 10): score 0.55; ORPHANET; 1 papers
- KISS1R (KISS1 receptor): score 0.52; ORPHANET; 1 papers
- TACR3 (tachykinin receptor 3): score 0.50; ORPHANET; 2 papers
- SEMA3A (semaphorin 3A): score 0.36; ORPHANET; 1 papers
- NSMF (NMDA receptor synaptonuclear signaling and neuronal migration factor): score 0.34; ORPHANET; 1 papers
- CCDC141 (coiled-coil domain containing 141): score 0.32; ORPHANET; 1 papers
- HESX1 (HESX homeobox 1): score 0.31; ORPHANET; 5 papers
- FEZF1 (FEZ family zinc finger 1): score 0.31; ORPHANET; 1 papers
- DCC (DCC netrin 1 receptor): score 0.30; ORPHANET; 1 papers
- DUSP6 (dual specificity phosphatase 6): score 0.30; ORPHANET; 1 papers
- OTX2 (orthodenticle homeobox 2): score 0.30; ORPHANET; 2 papers
- SOX2 (SRY-box transcription factor 2): score 0.30; ORPHANET; 4 papers
- SOX3 (SRY-box transcription factor 3): score 0.30; ORPHANET; 3 papers
- FGF17 (fibroblast growth factor 17): score 0.30; ORPHANET; 1 papers
- HS6ST1 (heparan sulfate 6-O-sulfotransferase 1): score 0.30; ORPHANET; 2 papers
- ARNT2 (aryl hydrocarbon receptor nuclear translocator 2): score 0.30; ORPHANET; 1 papers
- FLRT3 (fibronectin leucine rich transmembrane protein 3): score 0.30; ORPHANET; 1 papers
- IL17RD (interleukin 17 receptor D): score 0.30; ORPHANET; 1 papers
- SPRY4 (sprouty RTK signaling antagonist 4): score 0.30; ORPHANET; 1 papers

UMLS: C0162809
